Organism: Mus musculus
Source: Alliance of Genome Resources curated wild-type expression (part 1 of 2)
Aspect: anatomical structure

Genes expressed here (553):
- Clip2: (TS15, RNA in situ) PMID:20059953
- Jarid2: (TS17, RNA in situ) PMID:20059953
- Cnbp: (TS17, RNA in situ) PMID:20059953
- Tial1: (TS15, RNA in situ) PMID:20059953; (TS17, RNA in situ) PMID:20059953
- Ywhae: (TS14, RNA in situ) PMID:14613977
- Kin: (TS17, RNA in situ) PMID:20059953
- Rfxap: (TS19, RNA in situ) PMID:20059953
- Isl1: (TS15, immunohistochemistry) PMID:31112709
- Foxp4: (TS17, RNA in situ) PMID:20059953; (TS19, RNA in situ) PMID:20059953
- Hnrnpab: (TS17, RNA in situ) PMID:20059953
- Tcf21: (TS15, RNA in situ) PMID:20059953; (TS17, RNA in situ) PMID:20059953
- Ephb4: (TS15, RNA in situ) PMID:11403717
- Bhlhe41: (TS19, RNA in situ) PMID:12175508; (TS17, RNA in situ) PMID:12175508; 1 more
- Mir130b: (TS17, RNA in situ) PMID:20558326; (TS15, RNA in situ) PMID:20558326
- Tbx1: (TS16, RT-PCR) PMID:15778864; (TS15, RNA in situ) PMID:12223417; 1 more
- Chd4: (TS17, RNA in situ) PMID:20059953
- Gjc1: (TS16, RT-PCR) PMID:15778864
- Emb: (TS15, RNA in situ) PMID:14613977
- Yy1: (TS16, RNA in situ) PMID:11861914
- Set: (TS15, RNA in situ) PMID:15703188
- Meis2 (Meis homeobox 2): (TS19, RNA in situ) PMID:25640223; (TS19, RNA in situ) PMID:9337138; 7 more
- Dgcr2: (TS15, RNA in situ) PMID:9107688
- Cdk4: (TS17, RNA in situ) PMID:20059953
- Tango2: (TS16, RT-PCR) PMID:15778864
- Dusp6: (TS19, RNA in situ) PMID:12128234; (TS17, RNA in situ) PMID:12128234; 2 more
- Tle3 (transducin-like enhancer of split 3): (TS15, RNA in situ) PMID:8645603; (TS15, RNA in situ) PMID:20059953; 2 more
- Fbln1: (TS15, RNA in situ) PMID:18538758; (TS17, knock-in reporter) PMID:18538758
- Ebf3: (TS13, knock-in reporter) PMID:24786561
- Prdm16: (TS17, RNA in situ) PMID:19853285
- Gdf11: (TS17, RNA in situ) PMID:10072786
- Smarcb1: (TS17, RNA in situ) PMID:20059953; (TS15, RNA in situ) PMID:20059953
- Prkar1a: (TS17, RNA in situ) PMID:20059953
- Gtf2ird1: (TS19, RNA in situ) PMID:10861001; (TS15, RNA in situ) PMID:10861001; 1 more
- Gna12: (TS16, RT-PCR) PMID:15778864
- Ubtf: (TS17, RNA in situ) PMID:20059953
- Polr2e (polymerase (RNA) II (DNA directed) polypeptide E): (TS15, RNA in situ) PMID:20059953; (TS17, RNA in situ) PMID:20059953
- Mvb12b: (TS19, RT-PCR) PMID:19164599
- Bmper: (TS17, RNA in situ) PMID:14516682
- Lypd1: (TS17, RNA in situ) PMID:16236524
- Ccl21c: (TS19, RT-PCR) PMID:19164599
- Fzd5: (TS19, RNA in situ) PMID:35831952
- Magel2: (TS17, RNA in situ) PMID:27436578
- Depdc5: (TS17, RNA in situ) PMID:20059953
- Neurod1: (TS19, RT-PCR) PMID:19164599
- Etv4 (ets variant 4): (TS15, RNA in situ) PMID:9285689
- Foxc2: (TS19, RNA in situ) PMID:20059953; (TS15, RNA in situ) PMID:33667029; 3 more
- Runx2: (TS17, RNA in situ) PMID:11969258; (TS19, RNA in situ) PMID:9636074
- Fzd7: (TS17, RNA in situ) PMID:35831952; (TS15, RNA in situ) PMID:35831952; 2 more
- Ddx54: (TS15, RNA in situ) PMID:20059953
- Smarca5: (TS16, RT-PCR) PMID:15778864
- Hmgcr: (TS17, RNA in situ) PMID:12829805
- Prrx1: (TS15, RNA in situ) PMID:20059953; (TS17, RNA in situ) PMID:10625532; 5 more
- Dhodh: (TS17, RNA in situ) PMID:22692683
- Zfp462 (zinc finger protein 462): (TS15, RNA in situ) PMID:17353115; (TS15, RNA in situ) PMID:20059953; 4 more
- Nnat: (TS13, RNA in situ) PMID:14613977; (TS15, RNA in situ) PMID:14613977
- Atf7ip: (TS17, RNA in situ) PMID:20059953
- Limk1: (TS15, RNA in situ) PMID:8541208
- Ctnnb1: (TS17, RNA in situ) PMID:19303461; (TS15, RNA in situ) PMID:19303461; 1 more
- Tbx2 (T-box 2): (TS16, RT-PCR) PMID:15778864
- Inka1: (TS15, knock-in reporter) PMID:20175189; (TS17, knock-in reporter) PMID:20175189; 3 more
- Hnrnpf: (TS19, RT-PCR) PMID:19164599
- Kirrel3: (TS17, RNA in situ) PMID:22205279; (TS15, RNA in situ) PMID:22205279
- Smarca4 (SWI/SNF related, matrix associated, actin dependent regulator of chromatin, subfamily a, member 4): (TS17, RNA in situ) PMID:20059953; (TS15, RNA in situ) PMID:20059953
- Pbx1: (TS19, RT-PCR) PMID:19164599
- Efna2: (TS15, RNA in situ) PMID:7522971; (TS18, RNA in situ) PMID:7522971
- Gpc4: (TS15, RNA in situ) PMID:17107664; (TS15, RNA in situ) PMID:15830372; 2 more
- Alkbh1: (TS19, RNA in situ) PMID:21072209
- Snw1: (TS17, RNA in situ) PMID:20059953; (TS15, RNA in situ) PMID:20059953
- Mthfd1l (methylenetetrahydrofolate dehydrogenase (NADP+ dependent) 1-like): (TS15, RNA in situ) PMID:19948730; (TS19, RNA in situ) PMID:19948730
- Nop2: (TS15, RNA in situ) PMID:20059953; (TS17, RNA in situ) PMID:20059953
- Dlx4: (TS17, RT-PCR) PMID:31340933
- Taf1: (TS17, RNA in situ) PMID:20059953; (TS19, RNA in situ) PMID:20059953; 1 more
- Ccn2: (TS16, RNA in situ) PMID:15376321
- Lpar2: (TS17, RNA in situ) PMID:18924241; (TS15, RNA in situ) PMID:18924241
- Eya3: (TS17, RNA in situ) PMID:20059953
- Epha4: (TS15, RNA in situ) PMID:11403717
- Smarce1: (TS15, RNA in situ) PMID:20059953; (TS19, RNA in situ) PMID:20059953; 1 more
- Sall1: (TS17, RNA in situ) PMID:11231076
- Lmo2: (TS16, RNA in situ) PMID:10631184
- Sh3pxd2b: (TS17, RNA in situ) PMID:20059953; (TS15, RNA in situ) PMID:20059953
- Rarg: (TS16, RT-PCR) PMID:15778864
- Wnt4: (TS19, RNA in situ) PMID:18364260; (TS15, RNA in situ) PMID:35831952
- Tcf7l1: (TS15, RNA in situ) PMID:20059953; (TS15, RNA in situ) PMID:19303461; 2 more
- Slc2a3: (TS16, RNA in situ) PMID:25892112; (TS14, RNA in situ) PMID:25892112
- Foxn2: (TS18, RNA in situ) PMID:12351180
- Tshz1 (teashirt zinc finger family member 1): (TS18, RNA in situ) PMID:10704881; (TS17, RNA in situ) PMID:17586487; 3 more
- Elovl2: (TS19, RT-PCR) PMID:19164599
- Irf6: (TS17, RNA in situ) PMID:20059953
- Mmp2: (TS17, RNA in situ) PMID:1373140
- Jag1: (TS16, RNA in situ) PMID:10556292; (TS17, RNA in situ) PMID:9108364
- Foxl2: (TS17, RNA in situ) PMID:24565867
- Dmrt2: (TS19, RNA in situ) PMID:20059953
- Spry1: (TS16, RNA in situ) PMID:20459789; (TS14, RNA in situ) PMID:20459789; 1 more
- Wnt16: (TS15, RNA in situ) PMID:35831952
- Gna13: (TS15, RNA in situ) PMID:18924241
- Ep300: (TS15, immunohistochemistry) PMID:19598128
- Hmg20b: (TS19, RNA in situ) PMID:11207365
- Nsa2: (TS13, RNA in situ) PMID:14613977; (TS14, RNA in situ) PMID:14613977
- Vps36: (TS19, RNA in situ) PMID:37573008; (TS17, RNA in situ) PMID:37573008; 1 more
- Msx1: (TS16, RNA in situ) PMID:1353971; (TS15, RNA in situ) PMID:12223417; 9 more
- Eef1g: (TS19, RT-PCR) PMID:19164599
- Mecom: (TS17, RNA in situ) PMID:9256345; (TS15, RNA in situ) PMID:9256345
- Acvr1 (activin A receptor, type 1): (TS18, RNA in situ) PMID:15037318; (TS16, RNA in situ) PMID:15037318; 2 more
- Tfap2b: (TS17, RNA in situ) PMID:20059953
- Mtus2 (microtubule associated tumor suppressor candidate 2): (TS17, RNA in situ) PMID:19806667
- Id1: (TS14, RNA in situ) PMID:8405673
- Rian: (TS17, RNA in situ) PMID:19194500; (TS15, RNA in situ) PMID:19194500
- Ptn: (TS17, RNA in situ) PMID:19833155
- Gja1: (TS15, RNA in situ) PMID:14729836
- Rxrb: (TS17, RNA in situ) PMID:20059953
- Slit3: (TS16, RNA in situ) PMID:10349621
- Foxd1: (TS19, RNA in situ) PMID:20059953
- Chmp6: (TS15, RNA in situ) PMID:37573008; (TS19, RNA in situ) PMID:37573008; 1 more
- Tle2: (TS19, RNA in situ) PMID:20059953
- Pitx2: (TS19, knock-in reporter) PMID:17384148; (TS19, knock-in reporter) PMID:17166778; 4 more
- Fosl2: (TS19, RNA in situ) PMID:20059953
- Gata5: (TS16, RT-PCR) PMID:15778864
- Ybx1: (TS15, RNA in situ) PMID:20059953; (TS17, RNA in situ) PMID:20059953
- Tbx15: (TS19, RNA in situ) PMID:20059953; (TS17, RNA in situ) PMID:9693034
- Sod1: (TS17, RNA in situ) PMID:17786570; (TS16, RNA in situ) PMID:17786570
- Vps72: (TS15, RNA in situ) PMID:20059953; (TS17, RNA in situ) PMID:20059953
- Nkx2-6: (TS17, RNA in situ) PMID:9486544; (TS15, RNA in situ) PMID:9486544; 1 more
- Shox2: (TS18, RNA in situ) PMID:10749976
- Zfp423: (TS19, RNA in situ) PMID:20059953; (TS15, RNA in situ) PMID:20059953
- Fus: (TS17, RNA in situ) PMID:20059953
- Rps10: (TS17, RNA in situ) PMID:20059953; (TS15, RNA in situ) PMID:20059953; 1 more
- S1pr2 (sphingosine-1-phosphate receptor 2): (TS17, RNA in situ) PMID:18924241
- Zfp146: (TS15, RNA in situ) PMID:20059953
- Zscan2: (TS17, RNA in situ) PMID:20059953
- Fzd1: (TS15, RNA in situ) PMID:35831952; (TS19, RNA in situ) PMID:35831952; 1 more
- Sfrp2: (TS17, RNA in situ) PMID:9853965; (TS15, RNA in situ) PMID:9853965
- Gcm2: (TS19, RT-PCR) PMID:19164599
- Enpp2: (TS19, RNA in situ) PMID:20059953; (TS17, RNA in situ) PMID:20059953
- Irx2: (TS15, RNA in situ) PMID:20059953
- Ash2l: (TS15, RNA in situ) PMID:20059953
- Klf12 (Kruppel-like transcription factor 12): (TS17, RNA in situ) PMID:20059953
- Gsc: (TS17, immunohistochemistry) PMID:9533949; (TS15, knock-in reporter) PMID:12086465; 8 more
- Nfya: (TS19, RNA in situ) PMID:20059953
- Wnt10b: (TS15, RNA in situ) PMID:35831952; (TS19, RNA in situ) PMID:18364260
- Bhlhe23: (TS15, RNA in situ) PMID:20059953; (TS17, RNA in situ) PMID:20059953
- Sim2: (TS17, RNA in situ) PMID:31340933; (TS18, RNA in situ) PMID:8561800
- Scx: (TS17, RNA in situ) PMID:20059953
- Chmp2a: (TS15, RNA in situ) PMID:37573008; (TS19, RNA in situ) PMID:37573008; 1 more
- Pecam1: (TS15, immunohistochemistry) PMID:31112709; (TS19, immunohistochemistry) PMID:31112709; 1 more
- Bach1: (TS19, RNA in situ) PMID:20059953
- Cct3: (TS17, RNA in situ) PMID:15703188
- Wnt6: (TS19, RNA in situ) PMID:18364260
- Mtmr2: (TS15, RNA in situ) PMID:11867209
- Six1: (TS17, RNA in situ) PMID:20059953; (TS17, RNA in situ) PMID:7720577; 1 more
- Twist1: (TS17, RNA in situ) PMID:8573722; (TS17, RNA in situ) PMID:20059953; 5 more
- Barx1: (TS17, RNA in situ) PMID:10625532; (TS17, RNA in situ) PMID:35618654; 2 more
- Peg3: (TS19, RNA in situ) PMID:20059953; (TS17, RNA in situ) PMID:20059953; 1 more
- Hand1: (TS14, RNA in situ) PMID:9671575; (TS16, RNA in situ) PMID:9671575; 1 more
- Comt: (TS16, RT-PCR) PMID:15778864
- Bmp7: (TS15, RNA in situ) PMID:11532923
- Ppp1r2: (TS16, RT-PCR) PMID:15778864
- Zfp36l1 (zinc finger protein 36, C3H type-like 1): (TS17, RNA in situ) PMID:20059953
- Phf12: (TS17, RNA in situ) PMID:20059953; (TS19, RNA in situ) PMID:20059953
- Hoxd3: (TS15, RNA in situ) PMID:7710686
- Sncaip: (TS19, RNA in situ) PMID:20059953
- Spink8: (TS19, RT-PCR) PMID:19164599
- Gpc3: (TS15, RNA in situ) PMID:17107664; (TS17, RNA in situ) PMID:17107664
- Ppp1cb: (TS17, RNA in situ) PMID:31323436
- Ing2: (TS17, RNA in situ) PMID:20059953
- Ror2: (TS17, RNA in situ) PMID:14745966
- Tcf20: (TS16, RT-PCR) PMID:15778864
- Pbx3 (pre B cell leukemia homeobox 3): (TS15, RNA in situ) PMID:16434237; (TS19, RNA in situ) PMID:16434237; 1 more
- Emx2: (TS17, RNA in situ) PMID:20059953; (TS19, RNA in situ) PMID:20059953
- Ptpn18: (TS19, RT-PCR) PMID:19164599
- Prmt1: (TS15, knock-in reporter) PMID:10848611
- Mir130a: (TS17, RNA in situ) PMID:20558326; (TS15, RNA in situ) PMID:20558326
- Thap12: (TS16, RT-PCR) PMID:15778864
- Hmgb2: (TS17, RNA in situ) PMID:20059953
- Brca2: (TS19, RNA in situ) PMID:11207365
- Zfp521: (TS17, RNA in situ) PMID:20059953; (TS15, RNA in situ) PMID:20059953; 1 more
- Pknox1: (TS17, RNA in situ) PMID:20059953; (TS15, RNA in situ) PMID:20059953
- Cep164: (TS17, knock-in reporter) PMID:31990917; (TS15, knock-in reporter) PMID:31990917
- Memo1: (TS17, RNA in situ) PMID:26746790
- Cdh1: (TS14, immunohistochemistry) PMID:29471585
- Hgf: (TS16, RNA in situ) PMID:8631159
- Nedd8: (TS17, RNA in situ) PMID:20059953; (TS15, RNA in situ) PMID:20059953
- Tfap2a (transcription factor AP-2, alpha): (TS17, RNA in situ) PMID:26755698; (TS15, RNA in situ) PMID:9463359; 2 more
- Mycn: (TS19, knock-in reporter) PMID:24397388; (TS15, immunohistochemistry); 5 more
- Gas1: (TS17, RNA in situ) PMID:11356029
- Edn1 (endothelin 1): (TS17, RNA in situ) PMID:8575440; (TS16, RNA in situ) PMID:9671575; 1 more
- Nr1i2: (TS17, RNA in situ) PMID:20059953
- Tbx3: (TS17, RNA in situ) PMID:20059953; (TS15, RNA in situ) PMID:20059953
- Dlx1: (TS15, RNA in situ) PMID:9187081; (TS17, RNA in situ) PMID:31340933; 3 more
- Etv1: (TS15, RNA in situ) PMID:9285689
- Hsp90ab1: (TS17, RNA in situ) PMID:20059953; (TS15, RNA in situ) PMID:20059953; 1 more
- Pax7: (TS17, RNA in situ) PMID:20059953
- Mir34a: (TS15, RNA in situ) PMID:20558326
- Lhx2: (TS17, RNA in situ) PMID:20059953; (TS15, RNA in situ) PMID:20059953
- Sfn: (TS15, RNA in situ) PMID:14613977
- Osr2: (TS17, RNA in situ) PMID:11520675
- Lhx6 (LIM homeobox protein 6): (TS17, RNA in situ) PMID:17586487; (TS17, RNA in situ) PMID:9834185
- Cdc45: (TS16, RT-PCR) PMID:15778864; (TS15, RNA in situ) PMID:10051334; 1 more
- Ldb1: (TS17, RNA in situ) PMID:20059953
- Rps6ka3: (TS19, RNA in situ) PMID:12711546
- Ppm1g: (TS17, knock-in reporter) PMID:23723158
- Hnrnpu: (TS15, RNA in situ) PMID:14613977; (TS14, RNA in situ) PMID:14613977
- Sox6: (TS17, RNA in situ) PMID:9755172
- Ess2: (TS19, RNA in situ) PMID:9499415; (TS16, RT-PCR) PMID:15778864
- Pald1: (TS15, knock-in reporter) PMID:22354871
- Nr2f1: (TS14, RNA in situ) PMID:15907456; (TS15, RNA in situ) PMID:15907456
- Pax1: (TS19, RT-PCR) PMID:19164599
- Mras: (TS19, RNA in situ) PMID:18977283
- Ndufv1: (TS19, RT-PCR) PMID:19164599
- Flt4: (TS17, immunohistochemistry) PMID:31112709; (TS15, immunohistochemistry) PMID:31112709
- Vps37a (vacuolar protein sorting 37A): (TS19, RNA in situ) PMID:37573008; (TS17, RNA in situ) PMID:37573008; 1 more
- Dlx6os1: (TS17, RT-PCR) PMID:31340933
- Met: (TS16, RNA in situ) PMID:8631159
- Prrx2: (TS17, RNA in situ) PMID:15110048; (TS17, RNA in situ) PMID:11520673; 1 more
- Twist2: (TS17, RNA in situ) PMID:20059953; (TS19, RNA in situ) PMID:20059953
- Ednra: (TS15, RNA in situ) PMID:9449664
- Ephb3: (TS15, RNA in situ) PMID:7947319
- Maff: (TS17, RNA in situ) PMID:20059953
- Meox2 (mesenchyme homeobox 2): (TS19, RNA in situ) PMID:20059953; (TS15, RNA in situ) PMID:9118475
- Wnt3: (TS19, RNA in situ) PMID:18364260; (TS15, RNA in situ) PMID:35831952
- Lpar1: (TS17, RNA in situ) PMID:18924241
- Hexim1: (TS17, RNA in situ) PMID:15172687
- Gpc6: (TS15, RNA in situ) PMID:17107664; (TS17, RNA in situ) PMID:17107664
- Bcl11a: (TS17, knock-in reporter) PMID:27453576
- Jun: (TS17, RNA in situ) PMID:20059953; (TS15, RNA in situ) PMID:20059953
- Atf6b: (TS17, RNA in situ) PMID:20059953
- Chmp4b: (TS19, RNA in situ) PMID:37573008; (TS17, RNA in situ) PMID:37573008; 1 more
- Meis1: (TS17, knock-in reporter) PMID:25363539; (TS15, RNA in situ) PMID:25640223; 5 more
- Zfp503: (TS19, RNA in situ) PMID:25640223; (TS19, RNA in situ) PMID:18351672; 2 more
- Il7: (TS19, RT-PCR) PMID:19164599
- Hsd17b7: (TS17, RNA in situ) PMID:12829805
- Dnmt1: (TS15, RNA in situ) PMID:20059953; (TS17, RNA in situ) PMID:20059953
- Lpar4: (TS17, RNA in situ) PMID:18924241
- Hoxa3: (TS17, RNA in situ) PMID:9053326
- Glis1: (TS17, RNA in situ) PMID:12385751; (TS19, knock-in reporter) PMID:12385751
- Six2 (sine oculis-related homeobox 2): (TS17, RT-PCR) PMID:15634706; (TS14, RNA in situ) PMID:28122228; 4 more
- Sall4 (spalt like transcription factor 4): (TS17, RNA in situ) PMID:20059953
- Etl4 (enhancer trap locus 4): (TS15, knock-in reporter) PMID:9706697; (TS17, knock-in reporter) PMID:9706697
- Daam2: (TS15, RNA in situ) PMID:15533824; (TS17, RNA in situ) PMID:15533824
- Foxi2: (TS17, RNA in situ) PMID:15376323
- 9030624G23Rik: (TS19, RNA in situ) PMID:20059953; (TS17, RNA in situ) PMID:20059953
- Hand2: (TS15, RNA in situ) PMID:12729557; (TS15, RNA in situ) PMID:20059953; 9 more
- Mir103-2: (TS15, RNA in situ) PMID:20558326; (TS17, RNA in situ) PMID:20558326
- Six5: (TS17, RT-PCR) PMID:15634706
- Wnt5b: (TS19, RNA in situ) PMID:18364260; (TS15, RNA in situ) PMID:35831952
- Cacna1c: (TS19, knock-in reporter) PMID:23549079
- Hmx1: (TS17, RNA in situ) PMID:9628823; (TS17, RNA in situ) PMID:27287804
- Lrrk2: (TS13, RNA in situ) PMID:20403420; (TS17, RNA in situ) PMID:20403420
- Vegfd: (TS17, RNA in situ) PMID:9622638
- Usf1: (TS17, RNA in situ) PMID:20059953
- Tead3: (TS15, RNA in situ) PMID:20059953; (TS17, RNA in situ) PMID:20059953
- Maf: (TS17, RNA in situ) PMID:12381733
- Crabp2: (TS14, RNA in situ) PMID:8075432; (TS13, RNA in situ) PMID:8075432
- Cited1: (TS17, RNA in situ) PMID:20059953; (TS15, RNA in situ) PMID:20059953
- Cxcr4: (TS17, RNA in situ) PMID:32193486
- Dync1i2: (TS17, RNA in situ) PMID:10049579
- Angpt2: (TS19, RT-PCR) PMID:19164599
- Insm1: (TS16, RT-PCR) PMID:15778864
- Tfdp1: (TS15, RNA in situ) PMID:20059953
- Ist1: (TS17, RNA in situ) PMID:37573008; (TS19, RNA in situ) PMID:37573008; 1 more
- Tcof1: (TS15, RNA in situ) PMID:9158147
- Dnm3os: (TS17, RNA in situ) PMID:15885504; (TS19, RNA in situ) PMID:15885504; 1 more
- Rapgef5: (TS17, RNA in situ) PMID:31163262; (TS15, RNA in situ) PMID:31163262
- Vgll2: (TS17, RNA in situ) PMID:14516696; (TS13, RNA in situ) PMID:20230268; 3 more
- Prkd1: (TS15, RNA in situ) PMID:16377259; (TS17, RNA in situ) PMID:16377259
- Cd248: (TS19, knock-in reporter) PMID:21402174
- Sox9: (TS15, RNA in situ) PMID:20059953; (TS19, RNA in situ) PMID:9636074; 5 more
- Dlx1as: (TS17, RT-PCR) PMID:31340933; (TS17, RNA in situ) PMID:31340933
- Lrba: (TS17, RNA in situ) PMID:20016822
- Ahr: (TS17, immunohistochemistry) PMID:8589437; (TS17, RNA in situ) PMID:8589437
- Ehd1: (TS17, RNA in situ) PMID:10395801
- Otulin: (TS19, RNA in situ) PMID:23708998; (TS16, RNA in situ) PMID:23708998
- Barx2: (TS17, RNA in situ) PMID:20059953
- Rbp1: (TS17, RNA in situ) PMID:15765518
- Tardbp: (TS15, RNA in situ) PMID:20059953
- Pou3f3: (TS17, RNA in situ) PMID:31340933; (TS17, RNA in situ) PMID:19414008
- Casr: (TS19, RT-PCR) PMID:19164599
- Tacc3: (TS17, RNA in situ) PMID:20059953; (TS19, RNA in situ) PMID:20059953
- Nsun3: (TS15, RNA in situ) PMID:23816522; (TS17, RNA in situ) PMID:23816522
- Tcf12: (TS15, RNA in situ) PMID:20059953; (TS17, RNA in situ) PMID:20059953
- Snrpb: (TS15, RNA in situ) PMID:20059953; (TS17, RNA in situ) PMID:20059953
- Mllt1: (TS17, RNA in situ) PMID:20059953; (TS15, RNA in situ) PMID:20059953; 1 more
- Foxd2: (TS15, RNA in situ) PMID:9510020
- Fzd10: (TS15, RNA in situ) PMID:35831952; (TS17, RNA in situ) PMID:35831952; 2 more
- Fzd4: (TS19, RNA in situ) PMID:18364260; (TS19, RNA in situ) PMID:35831952; 1 more
- Meox1: (TS15, RNA in situ) PMID:25889273; (TS15, RNA in situ) PMID:9226455
- Cxcl12: (TS17, RNA in situ) PMID:32193486
- Ruvbl1: (TS17, RNA in situ) PMID:20059953; (TS19, RNA in situ) PMID:20059953; 1 more
- Edn3: (TS17, RNA in situ) PMID:25772936; (TS19, RNA in situ) PMID:25772936
- Zbtb7a (zinc finger and BTB domain containing 7a): (TS16, RNA in situ) PMID:9927193
- Ybx3: (TS19, RNA in situ) PMID:20059953; (TS17, RNA in situ) PMID:20059953; 1 more
- Strap: (TS17, RNA in situ) PMID:20059953; (TS19, RNA in situ) PMID:20059953; 1 more
- Tenm4: (TS17, RNA in situ) PMID:12915301
- Umps: (TS17, RNA in situ) PMID:22692683
- Zfp703: (TS19, RNA in situ) PMID:25640223
- Tlx3: (TS17, RNA in situ) PMID:20059953; (TS15, RNA in situ) PMID:20059953
- Arhgef16: (TS16, RNA in situ) PMID:14613977
- Tcf7: (TS19, RNA in situ) PMID:19303461; (TS17, RNA in situ) PMID:8223271; 5 more
- Lef1: (TS19, RNA in situ) PMID:19303461; (TS19, RNA in situ) PMID:20059953; 5 more
- Crebbp: (TS15, RNA in situ) PMID:19598128; (TS17, RNA in situ) PMID:19598128; 1 more
- Septin9: (TS14, RNA in situ) PMID:12039034
- Tead2: (TS17, RNA in situ) PMID:20059953; (TS15, RNA in situ) PMID:20059953
- Lsm4: (TS17, RNA in situ) PMID:20059953
- Vps4a: (TS19, RNA in situ) PMID:37573008; (TS17, RNA in situ) PMID:37573008; 1 more
- Wnt7b: (TS19, RNA in situ) PMID:18364260; (TS15, RNA in situ) PMID:35831952
- Polr2j: (TS17, RNA in situ) PMID:20059953; (TS15, RNA in situ) PMID:20059953
- Khdrbs1: (TS19, RNA in situ) PMID:20059953; (TS17, RNA in situ) PMID:20059953
- Wnt2b: (TS15, RNA in situ) PMID:35831952
- Mab21l2: (TS17, RNA in situ) PMID:10556287

Structure: 2nd branchial arch
Identifier: EMAPA:16272
Parent terms: part of branchial arch
Child terms with annotated genes: 2nd branchial membrane (3); 2nd branchial pouch (39); 2nd branchial arch ectoderm (40); 2nd branchial arch endoderm (7); 2nd branchial arch mesenchyme (105); 2nd branchial groove (20); 2nd branchial arch epithelium (4)
